Organism: Homo sapiens
Source: miEAA, miRPathDB GO Biological process mature

microRNAs (22):
hsa-let-7b-5p, hsa-miR-125a-5p, hsa-miR-126-3p, hsa-miR-130a-3p, hsa-miR-143-3p, hsa-miR-149-5p, hsa-miR-155-3p, hsa-miR-155-5p, hsa-miR-196b-5p, hsa-miR-199a-5p, hsa-miR-200a-3p, hsa-miR-200c-5p, hsa-miR-203a-3p, hsa-miR-221-3p, hsa-miR-25-3p, hsa-miR-27a-3p, hsa-miR-29a-3p, hsa-miR-29b-3p, hsa-miR-550a-3p, hsa-miR-615-3p, hsa-miR-877-3p, hsa-miR-9-5p

microRNA set: positive regulation of intracellular transport
